# osteogenesis imperfecta

Organism: Homo sapiens
Source: Alliance of Genome Resources disease annotations
Evidence codes: IAGP association of genotype and phenotype; IEA electronic annotation; IMP mutant phenotype

An osteochondrodysplasia that has material basis in a deficiency in type-I collagen which results in brittle bones and defective connective tissue.

Associated genes (7):
- BMP1 (bone morphogenetic protein 1): implicated via orthology, IEA based on bmp1a (Dre)
- CCDC134 (coiled-coil domain containing 134): implicated, IAGP
- COL1A1 (collagen type I alpha 1 chain): implicated, IAGP PMID:23079818; IAGP PMID:21113976; IAGP PMID:22565191; 3 more | implicated via orthology, IEA based on Col1a1 (Mmu), col1a1a (Dre), col1a1b (Dre)
- COL1A2 (collagen type I alpha 2 chain): implicated, IAGP PMID:16705691; IAGP PMID:2567784; IAGP PMID:21341209 | implicated via orthology, IEA based on Col1a2 (Mmu), col1a2 (Dre)
- PHLDB1 (pleckstrin homology like domain family B member 1): implicated, IAGP
- SMAD4 (SMAD family member 4): implicated via orthology, IEA based on Smad4 (Mmu)
- SMPD3 (sphingomyelin phosphodiesterase 3): implicated via orthology, IEA based on Smpd3 (Mmu)

Further genes annotated to more specific terms (22):
ANO5, CREB3L1, CRTAP, FKBP10, IFITM5, KDELR2, LRP5, MBTPS2, MESD, P3H1, P4HB, PLOD2, PPIB, SEC24D, SERPINF1, SERPINH1, SP7, SPARC, SUCO, TENT5A, TMEM38B, WNT1

Identifier: DOID:12347
Synonyms: brittle bone disease; Fragilitas Ossium; Lobstein's Disease; Lobstein's syndrome; Lobstein Disease; Lobsteins Disease
Parent terms: is a osteochondrodysplasia; is a collagen disease
Child terms with annotated genes: Bruck syndrome (1); Cole-Carpenter syndrome (2); osteoporosis-pseudoglioma syndrome (1); osteogenesis imperfecta type 1 (1); osteogenesis imperfecta type 8 (1); osteogenesis imperfecta type 7 (1); osteogenesis imperfecta type 17 (1); osteogenesis imperfecta type 3 (3); osteogenesis imperfecta type 4 (2); osteogenesis imperfecta type 2 (3); osteogenesis imperfecta type 13 (1); osteogenesis imperfecta type 14 (1); osteogenesis imperfecta type 5 (2); osteogenesis imperfecta type 16 (1); osteogenesis imperfecta type 10 (1); osteogenesis imperfecta type 15 (1); osteogenesis imperfecta type 12 (1); osteogenesis imperfecta type 9 (1); osteogenesis imperfecta type 6 (1); osteogenesis imperfecta type 11 (1); gnathodiaphyseal dysplasia (1); osteogenesis imperfecta type 19 (1); osteogenesis imperfecta type 18 (1); osteogenesis imperfecta type 20 (1); osteogenesis imperfecta type 21 (1)
